Curated gene-disease associations, Comparative Toxicogenomics Database
Organism: Homo sapiens

DEAFNESS, AUTOSOMAL RECESSIVE 18A: USH1C (OMIM 602092)
DEAFNESS, AUTOSOMAL RECESSIVE 18B: OTOG (OMIM 614945)
DEAFNESS, AUTOSOMAL RECESSIVE 25: GRXCR1 (OMIM 613285)
DEAFNESS, AUTOSOMAL RECESSIVE 26, MODIFIER OF: METTL13 (OMIM 605429)
DEAFNESS, AUTOSOMAL RECESSIVE 29: CLDN14 (OMIM 614035)
DEAFNESS, AUTOSOMAL RECESSIVE 36, WITH OR WITHOUT VESTIBULAR INVOLVEMENT: ESPN (OMIM 609006)
DEAFNESS, AUTOSOMAL RECESSIVE 4, WITH ENLARGED VESTIBULAR AQUEDUCT: FOXI1 (OMIM 600791); KCNJ10 (OMIM 600791); SLC26A4 (OMIM 600791)
DEAFNESS, AUTOSOMAL RECESSIVE 61: SLC26A5 (OMIM 613865)
DEAFNESS, AUTOSOMAL RECESSIVE 70, WITH OR WITHOUT ADULT-ONSET NEURODEGENERATION: PNPT1 (OMIM 614934)
DEAFNESS, AUTOSOMAL RECESSIVE 74: MSRB3 (OMIM 613718)
DEAFNESS, AUTOSOMAL RECESSIVE 76: SYNE4 (OMIM 615540)
DEAFNESS, AUTOSOMAL RECESSIVE 8: TMPRSS3 (OMIM 601072)
DEAFNESS, AUTOSOMAL RECESSIVE 84A: PTPRQ (OMIM 613391)
DEAFNESS, AUTOSOMAL RECESSIVE 84B: OTOGL (OMIM 614944)
DEAFNESS, AUTOSOMAL RECESSIVE 86: TBC1D24 (OMIM 614617)
DEAFNESS, AUTOSOMAL RECESSIVE 88: ELMOD3 (OMIM 615429)
DEAFNESS, AUTOSOMAL RECESSIVE 89: KARS1 (OMIM 613916)
DEAFNESS, AUTOSOMAL RECESSIVE 91: SERPINB6 (OMIM 613453)
DEAFNESS, AUTOSOMAL RECESSIVE 93: CABP2 (OMIM 614899)
DEAFNESS, AUTOSOMAL RECESSIVE 97: MET (OMIM 616705)
DEAFNESS, AUTOSOMAL RECESSIVE 98: TSPEAR (OMIM 614861)
DEAFNESS, X-LINKED 6: COL4A6 (OMIM 300914)
DENTIN DYSPLASIA, TYPE II: DSPP (OMIM 125420)
DESANTO-SHINAWI SYNDROME: WAC (OMIM 616708)
DEVELOPMENTAL AND EPILEPTIC ENCEPHALOPATHY 11: SCN2A (OMIM 613721)
DEVELOPMENTAL AND EPILEPTIC ENCEPHALOPATHY 12: PLCB1 (OMIM 613722)
DEVELOPMENTAL AND EPILEPTIC ENCEPHALOPATHY 13: SCN8A (OMIM 614558)
DEVELOPMENTAL AND EPILEPTIC ENCEPHALOPATHY 14: KCNT1 (OMIM 614959)
DEVELOPMENTAL AND EPILEPTIC ENCEPHALOPATHY 17: GNAO1 (OMIM 615473)
DEVELOPMENTAL AND EPILEPTIC ENCEPHALOPATHY 18: SZT2 (OMIM 615476)
DEVELOPMENTAL AND EPILEPTIC ENCEPHALOPATHY 19: GABRA1 (OMIM 615744)
DEVELOPMENTAL AND EPILEPTIC ENCEPHALOPATHY 21: NECAP1 (OMIM 615833)
DEVELOPMENTAL AND EPILEPTIC ENCEPHALOPATHY 23: DOCK7 (OMIM 615859)
DEVELOPMENTAL AND EPILEPTIC ENCEPHALOPATHY 24: HCN1 (OMIM 615871)
DEVELOPMENTAL AND EPILEPTIC ENCEPHALOPATHY 25 WITH AMELOGENESIS IMPERFECTA: SLC13A5 (OMIM 615905)
DEVELOPMENTAL AND EPILEPTIC ENCEPHALOPATHY 26: KCNB1 (OMIM 616056)
DEVELOPMENTAL AND EPILEPTIC ENCEPHALOPATHY 27: GRIN2B (OMIM 616139)
DEVELOPMENTAL AND EPILEPTIC ENCEPHALOPATHY 28: WWOX (OMIM 616211)
DEVELOPMENTAL AND EPILEPTIC ENCEPHALOPATHY 29: AARS1 (OMIM 616339)
DEVELOPMENTAL AND EPILEPTIC ENCEPHALOPATHY 30: SIK1 (OMIM 616341)
